Organism: Mus musculus
Source: Enrichr library Allen Brain Atlas 10x scRNA 2021
Set type: marker genes of a cell type
Resource: https://portal.brain-map.org/

Up-regulated or higher (73):
Fut8, Itga9, Elovl4, Hcrtr2, Mpdz, Pank1, Akap8l, Igsf11, Pigs, Ppp1r16b, Adamts17, Rpl13a, Rgs7bp, Tent5a, Pip4p1, Chd6, Hcfc1r1, Rims1, Ankrd50, Pip4p2, A330102I10Rik, Abhd6, Fgf9, Pnoc, Acbd5,
Pdhb, Klhl33, Ppp1r13b, Tox2, Rapgef4os1, Phka2, Pde6d, Crispld1, B230217C12Rik, Arhgef37, Ubr5, Pvt1, Rassf3, Rgmb, Glul, Plekho1, Rassf2, Eepd1, Dbp, Ndufa11, Sv2c, Ralgapb, Grk5, Vldlr, Prmt5,
4930415C11Rik, Lrp8, Fryl, Kctd6, Wwp1, Fgf13, Lrrc8b, Pcbp3, Disp3, Chn2, Marchf4, Sgms1, Rpusd1, Nrg2, Mir124a-1hg, Xrcc5, Cul1, Mrpl45, Atp11c, Resp18, Tbl1x, Homer2, Csdc2

Down-regulated or lower (21):
- Timp2 (tissue inhibitor of metalloproteinase 2)
- Prkcg (protein kinase C, gamma)
- Syt4 (synaptotagmin IV)
- Ca10 (carbonic anhydrase 10)
- Grid2 (glutamate receptor, ionotropic, delta 2)
- Sv2b (synaptic vesicle glycoprotein 2b)
- Pde4b (phosphodiesterase 4B, cAMP specific)
- Cacna2d3 (calcium channel, voltage-dependent, alpha2/delta subunit 3)
- Epha5 (Eph receptor A5)
- Pcdh7 (protocadherin 7)
- Smim48 (small integral membrane protein 48)
- Hivep3 (human immunodeficiency virus type I enhancer binding protein 3)
- Dync1i1 (dynein cytoplasmic 1 intermediate chain 1)
- B230209E15Rik (RIKEN cDNA B230209E15 gene)
- Ralyl (RALY RNA binding protein-like)
- Zbtb18 (zinc finger and BTB domain containing 18)
- Kcnq3 (potassium voltage-gated channel, subfamily Q, member 3)
- Grid1 (glutamate receptor, ionotropic, delta 1)
- Lrfn5 (leucine rich repeat and fibronectin type III domain containing 5)
- Grm7 (glutamate receptor, metabotropic 7)
- Tnr (tenascin R)

Set: Mouse 10 Lamp5
